Organism: Homo sapiens
Source: Enrichr library PFOCR Pathways 2023
Set type: genes read from a pathway figure of a published paper
Resource: https://pfocr.wikipathways.org/

Genes (14):
- MET (MET proto-oncogene, receptor tyrosine kinase)
- CDC42 (cell division cycle 42)
- HGF (hepatocyte growth factor)
- GAB2 (GRB2 associated binding protein 2)
- ATF2 (activating transcription factor 2)
- PTEN (phosphatase and tensin homolog)
- EGFR (epidermal growth factor receptor)
- CDK2 (cyclin dependent kinase 2)
- HBEGF (heparin binding EGF like growth factor)
- AKAP12 (A-kinase anchoring protein 12)
- MMP10 (matrix metallopeptidase 10)
- PLG (plasminogen)
- RAC1 (Rac family small GTPase 1)
- CCL20 (C-C motif chemokine ligand 20)

Gene list: PMC3436837 F1
Study: PMC3436837
